Organism: Homo sapiens
Source: miEAA, GO Annotations indirect mature

microRNAs (11):
hsa-miR-3064-5p, hsa-miR-6762-3p, hsa-miR-6736-3p, hsa-miR-221-5p, hsa-miR-6501-3p, hsa-miR-8073, hsa-miR-4660, hsa-miR-604, hsa-miR-4793-5p, hsa-miR-647, hsa-miR-6504-5p

microRNA set: extracellularly glutamate-gated chloride channel activity (GO:0008068)
